# FGFR3+ SERPINI2+ Layer 1 Astrocyte CL0000127

Organism: Homo sapiens
Source: Enrichr library Azimuth Cell Types 2021
Set type: marker genes of a cell type
Resource: https://azimuth.hubmapconsortium.org/

Genes (10):
CTNNA2, ETNPPL, FGFR3, GFAP, GJA1, GRM3, ID3, PDE4D, SERPINI2, TMEM132C
